# GO0007399 nervous system development

Organism: Rattus norvegicus
Source: miEAA, miRWalk GO mature

microRNAs (14):
- rno-let-7d-5p
- rno-miR-1-3p
- rno-miR-124-3p
- rno-miR-134-5p
- rno-miR-206-3p
- rno-miR-214-3p
- rno-miR-218a-5p
- rno-miR-223-3p
- rno-miR-290
- rno-miR-320-3p
- rno-miR-376b-5p
- rno-miR-382-5p
- rno-miR-409a-3p
- rno-miR-494-3p
